TNFAIP8 (Homo sapiens): relations recorded in curated interaction databases

TNFAIP8 interacts with ACOT7 (BioGRID) [PMID 22863883]; ASS1 (BioGRID) [PMID 22863883]; ATG16L1 (BioGRID) [PMID 30196744]; ATG3 (BioGRID) [PMID 22863883]; ATN1 (IntAct/BioGRID) [PMID 32296183]; CTBP2 (BioGRID) [PMID 30585266]; CUL4A (BioGRID) [PMID 30945288]; CUL4B (BioGRID) [PMID 30945288]; DLD (BioGRID) [PMID 22863883]; DPP3 (BioGRID) [PMID 22863883]; EAF1 (IntAct/BioGRID) [PMID 32296183]; EAPP (IntAct/BioGRID) [PMID 32296183]; EIF6 (BioGRID) [PMID 22863883]; FLNC (IntAct) [PMID 17353931]; HNRNPL (BioGRID) [PMID 28611215]; HRAS (IntAct) [PMID 30194290]; HSPA9 (BioGRID) [PMID 22863883]; INO80E (IntAct/BioGRID) [PMID 25416956]; IPO5 (BioGRID) [PMID 22863883]; LATS1 (BioGRID) [PMID 28152516, 28926138]; MED4 (IntAct/BioGRID/HPRD) [PMID 16189514, 25416956, 32296183]; NHLRC2 (BioGRID) [PMID 22863883]; NRAS (IntAct/BioGRID) [PMID 30194290]; PLEKHF1 (IntAct/BioGRID) [PMID 32296183]; PLEKHF2 (IntAct/BioGRID) [PMID 21516116, 25416956].
TNFAIP8 interacts with PPP1R2 (BioGRID) [PMID 22863883]; PRR13 (IntAct/BioGRID) [PMID 25416956, 32296183]; PTP4A1 (IntAct/BioGRID) [PMID 17353931]; PTP4A2 (IntAct/BioGRID) [PMID 17353931]; SDCBP (IntAct/BioGRID) [PMID 25416956, 32296183]; SHMT2 (BioGRID) [PMID 22658674]; TIFA (IntAct/BioGRID) [PMID 25416956]; YWHAE (BioGRID) [PMID 22863883].